Organism: Homo sapiens
Source: miEAA, miRWalk Organs mature

microRNAs (1):
hsa-miR-21-5p

microRNA set: Adipose Tissue White
